GO term: FMN biosynthetic process
Species: Saccharomyces cerevisiae S288C
Database: Gene Ontology annotations
Description: The chemical reactions and pathways resulting in the formation of FMN, the oxidized form of flavin mononucleotide (riboflavin 5'-(dihydrogen phosphate)), which acts as a coenzyme for a number of oxidative enzymes including NADH dehydrogenase.
Identifier: GO:0009398
Synonyms: FMN anabolism; FMN biosynthesis; FMN formation; FMN synthesis
Parent terms: is a ribonucleoside monophosphate biosynthetic process; is a ribonucleotide biosynthetic process; is a flavin-containing compound biosynthetic process; is a FMN metabolic process
Aspect: biological process
Evidence codes: IBA biological aspect of ancestor; IDA direct assay; IEA electronic annotation; IMP mutant phenotype

Genes annotated directly (1):
- FMN1 (riboflavin kinase): involved in, IDA PMID:10887197; IMP PMID:10887197; IEA; IBA
